# folding

Organism: Homo sapiens
Source: Harmonizome dataset GeneRIF Biological Term Annotations
Set type: biological term
Association: gene-biological term associations from literature-supported statements describing functions of genes
Measurement: association by literature curation

Genes (359):
ABCA4, ABCB1, ABCC1, ABCG2, ACADS, ACO1, ACTB, ACYP2, ADAM22, ADAMTS10, ADAMTS13, ADORA1, ADORA2A, AGXT, AHR, AHSA1, AHSP, AICDA, AKR1C2, ALAS1, ALB, ANTXR2, APOA1, APOB, APOBEC3C,
APOH, APP, APTX, AQP1, AR, ATAD3A, ATF6, ATP12A, ATP1B1, ATP2A2, ATP2C1, ATP7A, ATP7B, ATP8A2, ATP8B1, ATRX, ATXN2, AVPR2, B2M, BAG1, BAG3, BCKDHA, BCL2L1, BIRC3, BIRC5,
BMP2, BMP4, BTK, C1GALT1, C1GALT1C1, C1R, CA2, CA4, CALR, CANX, CASK, CASQ2, CASR, CBS, CCR5, CCS, CCT2, CCT4, CD4, CD79A, CD86, CD8A, CDC37L1, CDC50A, CDH1,
CDK2, CDK4, CDKN1B, CDKN2D, CENPA, CFTR, CGB3, CHCHD3, CHCHD4, CHRNA7, CISD1, CKB, CKS1B, CLDN3, CLDN5, CLIC1, CLN5, CLPP, CLU, COL13A1, COL17A1, COL3A1, CPA2, CPS1, CREBBP,
CRK, CRYAA, CRYBA1, CRYGD, CRYGS, CSF1, CSTA, CSTB, CTH, CXCL8, CYP27A1, CYP2C8, DCAF7, DCTN1, DEFA1, DHFR, DLG1, DMTN, DNAJA2, DNAJA3, DNAJB1P1, DNAJB2, DNAJC10, DPP6, DRD4,
DYNLL1, DYRK1A, DYSF, EDEM1, EDN1, EHF, EIF2AK2, EIF3A, EPO, ERBB2, ERCC1, ERCC4, ERO1A, ESR1, ETFDH, F10, F12, F2, F5, F7, F8, F9, FADD, FBN1, FCER1A,
FGF1, FGF12, FGFR1, FKBP14, FKBP1A, FKBP4, FKBP8, FOLH1, FPR1, FPR3, FTH1, FTL, FURIN, FYN, G6PD, GALT, GAN, GBA1, GDF15, GFER, GGT1, GH1, GJA1, GJB1, GLA,
GLP1R, GLTP, GPX7, GSTA1, GSTO1, GSTP1, GUCA2A, HACD3, HLA-B, HLA-C, HNRNPA1, HSF1, HSP90AA1, HSPA1A, HSPA5, HSPB7, HSPBP1, HSPD1, HSPE1, HSPH1, HTR3A, HTT, IAPP, ICOS, IFNG,
IGHM, IKBKG, IL1B, IL7, IL7R, INS, INSL3, JAG1, JUN, KCNJ1, KCNQ1, KCNQ2, KRAS, L1CAM, LALBA, LBR, LCK, LCT, LDLR, LEP, LEPR, LIN7A, LMAN1, LONP1, LRP5,
LRP6, LTB4R2, LYZ, MAN2B1, MAP2K4, MAP3K7, MAPK1, MAPK12, MAPT, MC4R, MCFD2, MEF2A, MEG3, MESD, MGMT, MICA, MME, MSR1, MYB, MYBPC2, MYOC, NBR1, NCAN, NCS1, NCSTN,
NEDD4, NFKBIA, NLGN3, NME1, NOS3, NPM1, NR3C1, NSMAF, NTF3, OPN1MW, OPRD1, P4HB, PAH, PARK7, PCDH12, PCSK9, PDCD5, PDIA2, PDIA3, PDIA5, PGR, PHGDH, PLG, PLOD2, PLP1,
PMP22, PPIA, PRDX4, PRKN, PRNP, PROC, PROCR, PRPF40A, PTGES3, PTGS2, REN, REV1, RFXAP, RHO, RIC3, RIPK2, ROR2, RS1, RTN4, RUNX1, S100A13, S100B, SCN1A, SCN1B, SEC23A,
SEC24D, SERPINA1, SH2D1A, SI, SIL1, SLC12A7, SLC22A2, SLC24A2, SLC26A4, SLC28A1, SLC31A1, SLC3A1, SLC3A2, SLC4A1, SLC5A5, SNCA, SOD1, SOD3, SPINK1, SPTA1, SRP19, SRY, ST3GAL1, STAT5B, STIP1,
STK4, STUB1, STX1A, TBCD, TG, TGFB1, TNC, TOMM34, TOR1A, TP53, TPO, TPP1, TRAP1, TRPM8, TTC1, TTN, TTR, TUBA1A, TUSC3, TYR, UBD, UBTF, UCHL3, UGGT1, UGGT2,
UGT1A9, VEGFA, VHL, VWF, WDR5, WRAP53, WT1, ZNF804A, ZPBP
